# Acute malaria

Organism: Homo sapiens
Source: Enrichr library DisGeNET
Set type: genes associated with a disease
Resource: https://www.disgenet.org

Genes (16):
CD36, CLU, DHPS, DPP4, FCGR2A, FCGR3A, FCGR3B, FOXP3, ICAM1, IL2RA, ISG20, MIF, MYD88, PLPBP, TLR9, WDHD1
